# hemiparesis

Organism: Homo sapiens
Source: Harmonizome dataset HPO Gene-Disease Associations
Set type: phenotype
Association: gene-phenotype associations by mapping disease genes to disease phenotypes
Measurement: association by data aggregation

Loss of strength in the arm, leg, and sometimes face on one side of the body. Hemiplegia refers to a complete loss of strength, whereas hemiparesis refers to an incomplete loss of strength. (Human Phenotype Ontology, HP_0001269)

Genes (14):
ATP1A2, CACNA1A, COL4A1, GUCY1A1, PRNP, SCN1A, SLC1A3, SLC2A1, TBC1D24, TREX1, TSC1, TTR, TUBB2B, WDR62

Link: http://compbio.charite.de/hpoweb/showterm?id=HP:0001269
